Set: TG(22:5(7Z,10Z,13Z,16Z,19Z)/22:6(4Z,7Z,10Z,13Z,16Z,19Z)/22:5(7Z,10Z,13Z,16Z,19Z))
Species: Homo sapiens
Database: Harmonizome dataset HMDB Metabolites of Enzymes
Link: http://www.hmdb.ca/metabolites/HMDB55888
Set type: metabolite
Association: protein-metabolite associations by manual literature curation
Measurement: association by literature curation

Genes (34):
APOA1, APOA4, APOA5, APOB, APOC3, APOE, CD36, CEL, CES1, CETP, CPT1A, CPT1B, CPT2, DGAT1, DGAT2, LIPA, LIPC, LIPE, LIPF, LIPG, LPL, MGLL, MOGAT1, MOGAT2, MOGAT3,
MTTP, P4HB, PLB1, PNLIP, PNLIPRP1, PNLIPRP2, PNPLA3, PNPLA4, SLC27A1
